Organism: Escherichia coli K-12 MG1655
Source: iModulonDB, dataset precise1k
Method: independent component analysis of an RNA expression compendium
Expression variance explained: 0.09%

Member genes:
- ymgG (b1172): PF13488 family protein YmgG [Function unknown]
- ymgI (b4593): uncharacterized protein YmgI
- ymgJ (b4594): uncharacterized protein YmgJ
- ybgU (b4735): protein YbgU

iModulon: ymgI iModulon
Function: Unknown
Category: Uncharacterized
